congenital myopathy 26
Homo sapiens, Rat Genome Database disease ontology annotations

A congenital myopathy characterized by limb muscle weakness and mild motor delay apparent from infancy that has material basis in heterozygous mutation in the TUBA4A gene on chromosome 2q35.

Identifier: DOID:0061257
Synonyms: CMYO26
Parent terms: is a autosomal dominant disease; is a congenital myopathy
Evidence codes: IAGP association of genotype and phenotype

Genes annotated directly (1):
- TUBA4A (tubulin alpha 4a): IAGP from ClinVar; IAGP from OMIM; IAGP from ClinVar PMID:25741868
